GO term: double-stranded RNA immune receptor activity
Species: Sus scrofa
Database: Gene Ontology annotations
Description: Combining with a double-stranded RNA and transmitting the signal to initiate an innate immune response.
Identifier: GO:7770072
Synonyms: dsRNA immune receptor activity
Parent terms: is a pattern recognition receptor activity
Aspect: molecular function
Evidence codes: IEA electronic annotation

Genes annotated directly (1):
- NLRP6 (NLR family pyrin domain containing 6): enables, IEA
